Organism: Homo sapiens
Source: ChEA3 tissue library, lung
Content: genes co-expressed with the factor in samples of this tissue

Co-expressed genes (300):
PSKH2, EI24P3, RPSAP34, RP11-380D15.2, DSPP, TMPRSS11GP, MIOXP1, P2RY10BP, RP11-613E4.5, MARVELD2, DEFB132, FAM47A, RP11-959I15.1, RAD54L2, SLC20A1P3, SNX18P4, FABP3P2, VN1R36P, RP11-288D15.1, KLK15, OR8K4P, REXO1L3P, CST9, SPATA31F2P, TRIM60P15,
B3GALNT2P1, ZNF646P1, C16orf78, OR2AP1, SAGE3P, FNDC7, IQCF4P, BPIFB6, HSD3BP2, VN1R13P, GUCY2F, RP11-534P19.1, POTEA, OPN1MW3, C11orf40, OR7E160P, OR51L1, ABHD17AP9, OR2T6, RP11-59D5__B.3, KRT125P, LIPT1P1, OR6C3, HIRAP1, USP17L27,
USP17L28, USP17L29, USP17L30, RP11-501H19.2, RP11-560G2.2, OR5K3, THEMIS3P, MROH4P, AC005255.6, GLUD1P9, BTF3P14, RP11-88L20.1, PDHA2, KRTAP25-1, C1QL1P1, RP11-768G3.1, LYPLA1P1, MTND1P28, RP11-344N17.9, OR5T3, CTD-2613O8.1, AP000403.3, ABCD1P2, SSX8P, AC090954.5,
RPSAP68, RP11-179G8.1, RP11-342M1.6, AC136352.1, RP11-282M24.1, RP11-344N17.11, NDUFS5P4, FATE1, PCNAP1, RP11-16P20.2, PIGPP4, RP11-534I8.1, PCBP2P3, SNX18P5, MAPRE1P3, RPL32P35, RP11-168P6.2, MTND3P13, FMO10P, RP11-746P2.6, RP4-591B8.3, CKS1BP5, LONRF2P2, RP11-182E14.1, MAPK6P4,
RP11-626K17.5, RP11-468N14.5, UQCRC2P1, MARK2P13, FTHL17, RP11-366M4.19, RP11-402P6.2, RP11-382M14.1, CICP13, RP3-431A14.4, MAGEE2, OR11H2, FAM24A, GFRA4, RP11-399F4.1, ABCB10P3, C1QBPP1, TCEAL4P1, CTD-2533G20.1, OR6B3, SLC22A12, MED15P8, KYNUP2, MTND1P26, DUX4L34,
RP11-309P22.1, RP11-1042B17.2, GSX1, FAM8A6P, PRR35, KCTD9P6, IFNA16, USP17L4, HNRNPA1P9, FOLH1B, OR2F2, AC018880.1, OR4K15, RP11-126O22.9, RP11-314A15.3, TMEM174, TXNDC8, RP11-101E19.8, MRPS15P1, ZSWIM2, AC018892.9, MGAT4D, VN2R3P, RP11-365D23.4, CPNE6,
CNGB3, PPIAP17, OR4F7P, ACTL9, DUX4L33, CH17-184J24.1, RPL35P6, OR8A2P, ZNF114P1, AC092638.1, OR2AG1, AVPR1B, NATP, SLC34A1, RP11-433P17.1, PATE1, OR51S1, OR10G6, CTC-499B15.1, DNAJB8, GARIN3, AHDC1, RPGRIP1, GAS2L1P1, SALL4P6,
RP11-390F10.3, RP11-380I10.3, ZNF402P, RP11-696L21.2, TUBB4BP5, USP17L24, USP17L25, USP17L26, WNT3, OR13A1, PGAM1P13, ARL2BPP8, FAM90A18, FAM90A19, NEUROD1, ZNF541, RP11-326A19.2, SYT14, RNF152P1, NLGN3, CEACAMP1, WBP1LP11, RP13-146A14.1, CDCP2, IFNA4,
RP11-684B2.5, FTLP13, OR4S2, RP11-104H15.12, CTD-2014B16.1, PCNPP2, RP11-445P17.5, GOLGA8EP, RP11-529A4.15, OR52N3P, RP11-192B18.1, CROCCP1, KRT8P26, OR5M13P, MTND4P27, CRISP1, POM121L3P, OR5B3, MTND4P5, OR2T12, PRAMEF34P, RP11-667M19.5, RP11-589N15.1, OR14C36, BRS3,
RP11-372K20.1, SPRR2B, OR4L1, NUTF2P7, OR5H1, PAK3, PRAMEF15, RPL19P18, ERCC4, CH507-254M2.5, MTND1P24, FEM1AP2, CYLC1, RPL5P27, XXBAC-BPG111L9.8, TRIM64DP, NLRP2B, CABS1, ZNF100, OR10G4, AC073055.2, KRTAP8-3P, RP13-147D17.1, TMEM89, CACNG2,
FGF8, OR8C1P, RP5-998G20.1, FAM166AP6, PRAMEF22, AGGF1P3, AC006499.1, KIAA1210, PSG3, RP11-325M4.2, OR5B19P, SUPT20HL2, CT47B1, RP11-113I24.1, MYOG, PRLHR, RP11-955H22.4, RP11-354K4.1, GUCY2GP, SPATA31D5P, NXPE2P1, RP11-93O17.2, OR51I2, OR5T1, SPO11,
NMD3, RPL7AP56, RP13-539F13.2, OR5BM1P, RP11-457P14.6, RP11-420L9.2, PRAMEF5, OR6C1, RP4-669B10.6, RP11-43P5.1, KRT126P, MTND5P35, NODAL, OR2W1, TNPO1P3, CHST5, MTND1P34, KB-1247B1.1, ITIH6, GPR85, TIAL1, CT47A12, FKBP4P1, CTD-2299I21.1, AC068042.1

Transcription factor: ZNF479 (zinc finger protein 479)
